GeDiPNet 2023
Organism: Homo sapiens
Source: Enrichr
Each entry lists genes associated with a disease.

GSN, HADHB, HADHA, IBA57, DKK1, SPG11 (Distal Peripheral Sensory Neuropathy)
ATOH7, AKT1, PTEN, PRPH2, IMPG1, IMPG2, BEST1 (Retinal Nonattachment)
RET, AKT1, ITGA8, FGF20, GREB1L, PTEN, TBC1D24, DACT1 (Sirenomelia)
SMARCB1, SMARCE1, SUFU, PDGFB, MN1 (Multiple Meningioma)
EDN1, PLCB4, AUTS2, PTCH1, GNAI3 (Periauricular Skin Pits)
RB1, MYCN, FANCM, CHEK2, MDM4, BRCA2, BCOR, TP53 (Retinoblastoma)
ACTB, CDKL5, ACTG1, NR2E3, RS1 (Retinoschisis)
CDKL5, NGLY1, SLC25A22, CLCN4, SIK1 (Focal Tonic Seizures)
WNK1, SNHG22, CUL3, WNK4, MYO5B, KLHL3 (Hyperchloremia)
TDRKH, PLEKHG5, TRPV4, IGHMBP2, SMN1, SMN2 (Distal Spinal Muscular Atrophy)
MPZ, TRPV4, PMP22, SLC25A46, MORC2, LRSAM1, HOXD10, FIG4 (Roussy-Levy Syndrome)
IL10, NAT2, ALDH2, BDKRB2, NAT1, HLA-DMA, FOXP3, KNG1 (Industrial Dermatosis)
FOXP1, TBX2, ASXL2, ASXL1, SLC26A2, MORC2 (Glabellar Hemangioma)
EXT2, ACVR1, RIPK4, SMOC1, PTH1R, ATP7A, EXT1 (Osseous Ankylosis)
EXT2, GJA1, NIN, ASXL3, GDF5, SHOX, EXT1 (Madelung Deformity)
BAP1, CYSLTR2, GNA11, GNAQ, SF3B1 (Ciliary Body Melanoma)
POMC, HSD17B4, CRH, TSC2, TSC1, UPB1 (Symptomatic West Syndrome)
POLE, APC, NTHL1, MSH3, POLD1, DEFA5, AXIN2, MUTYH (Adenomatous Polyposis)
COL4A1, GLA, ATP1A2, HTRA1, SCN1A (Cerebral Microangiopathy)
TGFB1, POSTN, CD4, CCL2, DMD (Becker Muscular Dystrophy)
PRKN, PIK3CA, CDH1, CTNNB1, AKT1, INHBA, OPCML (Ovarian Papillary Adenocarcinoma)
APP, GRN, MAPT, SLC9A8, CP, SLC6A3, DNMT1, TREM2 (Senile Paranoid Dementia)
HBG1, HBG2, BCL11A, HBB, KLF1 (Hereditary Persistence Of Fetal Hemoglobin-Sickle Cell Disease Syndrome)
CYP17A1, GRIA3, GRIA1, CYP2D6, PRL, GRIK2 (Sexual Arousal Disorder)
HSPG2, MYH3, RNU4ATAC, TNNT1, PSEN1 (Shoulder Flexion Contracture)
EFL1, DNAJC21, SRP54, TYW1, SBDS (Shwachman Syndrome)
EFL1, DNAJC21, SRP54, TYW1, SBDS (Shwachman-Diamond Syndrome)
SPTA1, EPB42, SLC4A1, ANK1, SPTB (Spherocytosis)
COL2A1, COL11A2, COL9A2, COL9A1, COL11A1, COL9A3, LOXL3 (Stickler Syndrome)
PSMB8, POMP, PRICKLE1, TBC1D24, PSMB9 (Proteasome-associated Autoinflammatory Syndrome)
FOXP1, SCN1A-AS1, PIK3CA, PTCH1, SCN1A, MTOR (Megalencephaly)
ADGRV1, SCN1A, HCN1, SCN2A, GABRD, STX1B, SCN1B (Generalized Epilepsy With Febrile Seizures Plus)
ADAM18, ADAM29, ADAM28, ADAM7, ADAM12, ADAM33, ADAM10 (Skin Melanoma)
SLC22A5, PCCB, PCCA, MCCC2, UQCRFS1 (Propionic Acidemia)
IL1B, CHRNB2, POMC, CHRNA4, HTR7, BHLHE41, SLC6A3 (Sleep Wake Disorders)
CDON, PROKR2, LHX4, GPR161, HESX1, WDR11, ROBO1 (Pituitary Stalk Interruption Syndrome)
CYB5R3, HBG2, HBB, CYP1A2, HBA1, CYB5A (Methemoglobinemia)
VANGL2, VANGL1, CHRNA7, MTHFD1, MTHFR, FUZ, GFAP, TBXT (Spina Bifida Cystica)
GJC2, POLR3A, AIMP1, LMNB1, PLP1, HSPD1 (Pelizaeus-Merzbacher Disease)
FKRP, POMT1, POMT2, FKTN, LARGE1 (Meningoencephalocele)
